Phenotype: presynaptic membrane assembly
Species: Danio rerio
Database: ZFIN single-gene phenotypes, by affected structure or process
Description: The aggregation, arrangement and bonding together of a set of components to form a presynaptic membrane, including any proteins associated with the membrane, but excluding other cellular components. A presynaptic membrane is a specialized area of membrane of the axon terminal that faces the plasma membrane of the neuron or muscle fiber with which the axon terminal establishes a synaptic junction.
Identifier: GO:0097105
Synonyms: pre-synaptic membrane assembly
Parent terms: is a membrane assembly; is a presynaptic membrane organization; part of presynapse assembly
Aspect: biological process

Genes whose perturbation gives this phenotype (1):
- ctbp2l (C-terminal binding protein 2, like): (decreased process quality) WT + MO2-ctbp2l ZDB-PUB-110316-35
